AADN04002826.1
Gallus gallus, miEAA, miRBase Chromosomes mature

microRNAs (2):
- gga-miR-6545-3p
- gga-miR-6545-5p
